Disease: Premature Aging
Species: Homo sapiens
Database: Rat Genome Database disease ontology annotations
Description: Changes in the organism associated with senescence, occurring at an accelerated rate.
Identifier: DOID:9002644
Parent terms: is a Signs and Symptoms; is a Diseases of the Aged
Child terms with annotated genes: Wolfram syndrome 2 (1); branchiootorenal syndrome (10); progeria (17); Werner syndrome (4); Lessel-Kubisch Syndrome (1)
Evidence codes: EXP inferred from experiment; IAGP association of genotype and phenotype; IMP mutant phenotype; ISO sequence orthology

Genes annotated directly (36):
- APOL2 (apolipoprotein L2): IAGP PMID:31466081
- APP (amyloid beta precursor protein): EXP from CTD PMID:23129026
- ARHGAP1 (Rho GTPase activating protein 1): ISO PMID:17227869
- BAX (BCL2 associated X, apoptosis regulator): treatment, ISO PMID:21359432
- BCL2 (BCL2 apoptosis regulator): treatment, ISO PMID:21359432
- BMAL1 (basic helix-loop-helix ARNT like 1): ISO PMID:16847346
- BRCA1 (BRCA1 DNA repair associated): ISO PMID:12533509
- BUB3 (BUB3 mitotic checkpoint protein): ISO PMID:16476774
- CDC14B (cell division cycle 14B): ISO PMID:21262768
- CDKN1A (cyclin dependent kinase inhibitor 1A): ISO PMID:23207764
- CDKN2A (cyclin dependent kinase inhibitor 2A): ISO PMID:21108731 | treatment, ISO PMID:23207764
- COQ7 (coenzyme Q7, hydroxylase): ISO PMID:19478076
- CWC27 (CWC27 spliceosome associated cyclophilin): IAGP PMID:31466081
- EFEMP1 (EGF-like fibulin extracellular matrix protein 1): ISO PMID:17872905
- EIF5A2 (eukaryotic translation initiation factor 5A2): IMP PMID:21612665
- ERCC1 (ERCC excision repair 1, endonuclease non-catalytic subunit): ISO PMID:22323595
- ERCC6 (ERCC excision repair 6, chromatin remodeling factor): EXP from CTD PMID:25440059
- EXT1 (exostosin glycosyltransferase 1): ISO PMID:22339633
- FGF23 (fibroblast growth factor 23): ISO PMID:18729070; ISO PMID:19500727
- FOXO1 (forkhead box O1): ISO PMID:23673876
- GSR (glutathione-disulfide reductase): ISO PMID:16542809 | treatment, ISO PMID:21903878
- HELLS (helicase, lymphoid specific): ISO PMID:15105378
- HMGB1 (high mobility group box 1): ISO PMID:21828285
- HTRA2 (HtrA serine peptidase 2): ISO PMID:22976834
- IGF1R (insulin like growth factor 1 receptor): ISO PMID:19500727
- KL (klotho): EXP from CTD PMID:25550330; ISO PMID:9363890
- MAPT (microtubule associated protein tau): ISO PMID:16171847
- MDM2 (MDM2 proto-oncogene): ISO PMID:23766372
- MT1F (metallothionein 1F): ISO PMID:18410310
- MT1X (metallothionein 1X): ISO PMID:18410310
- NFE2L2 (NFE2 like bZIP transcription factor 2): treatment, ISO PMID:19443193
- NUDT1 (nudix hydrolase 1): ISO PMID:21538080
- POLG (DNA polymerase gamma, catalytic subunit): ISO PMID:15164064
- TP53 (tumor protein p53): ISO PMID:19500727
- WRN (WRN RecQ like helicase): EXP from CTD PMID:21267443
- ZMPSTE24 (zinc metallopeptidase STE24): ISO PMID:19014358

Further genes annotated to more specific terms (29):
ANK3 BANF1 CISD2 CLRN1 EEF1E1 EYA1 GH1 GLO1 GREB1L HIF1A IGF1 KMT2D LMNA MTX2 PAX1 PDGFRB POLD1 POLR3A PTPN11 PYCR1 SCN5A SIRT6 SIX1 SIX5 SLC25A24
SPRTN SUN1 TFAP2A VCPIP1
